Curated Gene Ontology annotations of one organism
Evidence codes: EXP inferred from experiment; IDA direct assay

extracellular region (cellular component, GO:0005576)
- P0C2P5 (Voltage sensor toxin 3): located in, EXP PMID:15287735
- P60590 (Omega-theraphotoxin-Gr1a): located in, EXP PMID:8394998
- Q7YT39 (M-theraphotoxin-Gr1a): located in, EXP PMID:10779316
- P56852 (Kappa-theraphotoxin-Gr1a): located in, EXP PMID:7576642
- P0C2P4 (Kappa-theraphotoxin-Gr2b): located in, EXP PMID:15287735
- P0DJA9 (Toxin GTx1-15): located in, EXP PMID:21740921
- P61408 (Beta-theraphotoxin-Gr1b): located in, EXP PMID:19955179
- P61409 (Kappa-theraphotoxin-Gr2c): located in, EXP PMID:21740921
- P60273 (Kappa-theraphotoxin-Gr2a): located in, EXP PMID:12082099

calcium channel inhibitor activity (molecular function, GO:0019855)
- P60590: enables, IDA PMID:9415720

potassium channel inhibitor activity (molecular function, GO:0019870)
- P60590: enables, IDA PMID:9671721

Organism: Grammostola rosea
